gga-miR-12262-5p
Gallus gallus, miRDB v6.0

Method: targets predicted by MirTarget, scored from 50 to 100; a score above 80 is most likely real

Predicted targets, score 80 to 90 (56):
AGPAT3 AP1S2 ARL8B ASXL2 ATAD2 ATRIP CAB39L CDC73 CFAP410 CFL2 CMC2 CMTM3 COPS4 CSRP2 CYP51A1 EMILIN3 ETV1 FAM210A GALNT12 HTT ILDR2 KLHL29 KNDC1 LARGE1 LCT
LY6EL MAGI3 MAP4K4 NAV2 NCAM2 NPRL2 OTOA PCMTD2 RAB32 RD3 RIMS2 RIT1 SELENOI2 SEMA5A SLC6A14 SNTG1 SPATA7 SRGAP1 SRSF4 TAF3 TBC1D16 TMEM163 TTYH3 UBE2N UGT8
USP9 VPS35 WNT2 XPOT ZC3H7A ZFP36L1

Predicted targets, score 90 to 100 (25):
- ABRAXAS2 (abraxas 2, BRISC complex subunit)
- AFF3 (AF4/FMR2 family member 3)
- BDP1 (B double prime 1, subunit of RNA polymerase III transcription initiation factor IIIB)
- BEND4 (BEN domain containing 4)
- CACNB2 (calcium voltage-gated channel auxiliary subunit beta 2)
- CDK17 (cyclin dependent kinase 17)
- DAZAP1 (DAZ associated protein 1)
- DMAP1 (DNA methyltransferase 1 associated protein 1)
- GFRA1 (GDNF family receptor alpha 1)
- HECA (hdc homolog, cell cycle regulator)
- INO80D (INO80 complex subunit D)
- JAZF1 (JAZF zinc finger 1)
- KLF5 (Kruppel like factor 5)
- LRFN2 (leucine rich repeat and fibronectin type III domain containing 2)
- MEF2A (myocyte enhancer factor 2A)
- MIER3 (MIER family member 3)
- MTMR4 (myotubularin related protein 4)
- NABP1 (nucleic acid binding protein 1)
- PROKR1 (prokineticin receptor 1)
- SGK1 (serum/glucocorticoid regulated kinase 1)
- SNRK (SNF related kinase)
- SPAG6 (sperm associated antigen 6)
- SPATA6 (spermatogenesis associated 6)
- TAAR1 (trace amine associated receptor 1)
- TNFAIP8 (TNF alpha induced protein 8)

Transcript models since retired from RefSeq, score 80 or more (62):
XM_015297646, XM_004937516, XM_015278437, XM_015290140, XM_015285055, XM_015277805, XM_420471, XM_015297663, XM_015297596, XM_015277800, XM_015277581, XM_015284909, XM_015290136, XM_015295605, XM_420039, XM_004935375, XM_015297649, XM_015289831, XM_015283494, XM_015290144, XM_004946168, XM_015294560, XM_015281392, XM_015297602, XM_015280086,
XM_015292536, XM_015297661, XM_015277054, XM_015285054, XM_015285552, XM_015290145, XM_015275640, XM_015297617, XM_015290139, XM_004945303, XM_015290147, XM_015298162, XM_015297639, XM_015297598, XM_015280234, XM_015285099, XM_015293603, XM_004941321, XM_015290143, XM_015297657, XM_015278277, XM_015276936, XM_015285053, XM_015275651, XM_015283498,
XM_015280614, XM_004938302, XM_015297628, XM_015281499, XM_015280235, XM_015297607, XM_015283493, XM_015278951, XM_004935336, XM_015278278, XM_015294561, XM_015294559
